PMC4450512-elife07186s003.xlsx-1hr-FGF LY Up
Homo sapiens, Enrichr library Rummagene signatures

Study: PMC4450512
Set type: gene sets mined from supplementary tables of open-access papers
Resource: https://rummagene.com/

Labelled up (32):
ARC ARID3B ARID5A ATF3 BTG2 DNAJB1 DUSP6 EGR1 EGR2 EGR3 FAM110C FOS FOSB H1-3 HOMER1 IER2 IER3 IFRD1 IRF2BP2 JUN JUNB KLF9 NR4A1 NR4A3 OTUD1
PIM1 PPP1R15A SDC4 TRIB1 VASN ZFP36 ZSWIM4
